Verapamil Action Pathway
Rattus norvegicus, SMPDB, Enrichment Map gene sets

Identifier: SMP0000375
Note: members projected from human orthologs

Genes (39):
- Abcc8 (ATP binding cassette subfamily C member 8)
- Abcc9 (ATP binding cassette subfamily C member 9)
- Adrb1 (adrenoceptor beta 1)
- Atp1a1 (ATPase Na+/K+ transporting subunit alpha 1)
- Atp1a2 (ATPase Na+/K+ transporting subunit alpha 2)
- Atp1a3 (ATPase Na+/K+ transporting subunit alpha 3)
- Atp1a4 (ATPase Na+/K+ transporting subunit alpha 4)
- Atp1b1 (ATPase Na+/K+ transporting subunit beta 1)
- Atp1b2 (ATPase Na+/K+ transporting subunit beta 2)
- Atp1b3 (ATPase Na+/K+ transporting subunit beta 3)
- Atp2a2 (ATPase sarcoplasmic/endoplasmic reticulum Ca2+ transporting 2)
- Cacna1c (calcium voltage-gated channel subunit alpha1 C)
- Cacna1g (calcium voltage-gated channel subunit alpha1 G)
- Cacna1h (calcium voltage-gated channel subunit alpha1 H)
- Cacna2d2 (calcium voltage-gated channel auxiliary subunit alpha2delta 2)
- Cacnb1 (calcium voltage-gated channel auxiliary subunit beta 1)
- Chrm2 (cholinergic receptor, muscarinic 2)
- Dlg1 (discs large MAGUK scaffold protein 1)
- Fxyd2 (FXYD domain-containing ion transport regulator 2)
- Hcn4 (hyperpolarization activated cyclic nucleotide-gated potassium channel 4)
- Kcna5 (potassium voltage-gated channel subfamily A member 5)
- Kcnd3 (potassium voltage-gated channel subfamily D member 3)
- Kcne1 (potassium voltage-gated channel subfamily E regulatory subunit 1)
- Kcne2 (potassium voltage-gated channel subfamily E regulatory subunit 2)
- Kcnh2 (potassium voltage-gated channel subfamily H member 2)
- Kcnj11 (potassium inwardly-rectifying channel, subfamily J, member 11)
- Kcnj2 (potassium inwardly-rectifying channel, subfamily J, member 2)
- Kcnj3 (potassium inwardly-rectifying channel, subfamily J, member 3)
- Kcnj4 (potassium inwardly-rectifying channel, subfamily J, member 4)
- Kcnj5 (potassium inwardly-rectifying channel, subfamily J, member 5)
- Kcnj8 (potassium inwardly-rectifying channel, subfamily J, member 8)
- Kcnk1 (potassium two pore domain channel subfamily K member 1)
- Kcnq1 (potassium voltage-gated channel subfamily Q member 1)
- Prkaca (protein kinase cAMP-activated catalytic subunit alpha)
- Scn5a (sodium voltage-gated channel alpha subunit 5)
- Slc8a1 (solute carrier family 8 member A1)
- Snta1 (syntrophin, alpha 1)
- Sntb1 (syntrophin, beta 1)
- Tpm2 (tropomyosin 2)
